Organism: Homo sapiens
Source: Harmonizome dataset DepMap CRISPR Gene Dependency
Set type: cell line
Association: gene-cell line associations by sensitivity of cell line to gene knockdown
Measurement: relative cell proliferation

Genes (517):
IL4R, IL13RA1, STAT6, DYNC2I1, GPR141, TNIP1, XIAP, FAM228A, OR6F1, ZG16, PCDHB16, SPEG, ELF4, HPN, DNAJC14, AQP2, ZFHX3, PAPSS2, EOMES, DLGAP2, RELB, MLF1, SPINK7, FLOT2, NICN1,
SCML2, ZDHHC16, TTLL9, IKZF1, CCN4, SERPINA7, JAK1, RDH16, MORC1, CADM3, PAFAH2, NFKB2, ACOD1, TREM1, EPB41, CHUK, ADAMTS9, CFP, SYT14, POM121L2, FGF3, IKBKB, RAB40A, FAM13B, PLOD2,
OR4N5, OR51A2, ATAD2B, STK11IP, PCDH7, SLC25A48, FSIP2, RNF186, DCTPP1, NPTN, HOPX, PEPD, POU4F1, TTN, GP2, LRRC72, FLOT1, KMO, PITX1, MAGEB4, MYO16, DEFB114, CYB5R5, OR14A16, OR13F1,
MAPK7, GOLGA4, OR14J1, MAS1, KCNC2, SH3GL1, FAM163B, VIT, ZNF367, SLC26A8, SNN, CORIN, HILPDA, NUDT16, ID2, JAK2, ZNF577, MAP3K3, KCTD13, KBTBD12, OPRPN, IFT140, CORO1A, LZTR1, STAC2,
TBC1D23, TCEANC, GLI3, CXCL9, TMEM100, ZNF443, SEC23B, PITPNM3, IRF4, OR4A5, SDC1, AP2B1, RFX6, POSTN, INPP5E, SNURF, OR1J2, SLC30A1, TANC2, OR4K5, NME7, CLEC2D, OR10V1, SHC4, GPS2,
BARX1, LRRN4CL, ZNF568, KRTAP1-4, TRIM29, SQLE, BOD1L1, STON2, PAPOLG, RCAN3, SREBF2, RASAL2, STARD3NL, RPUSD1, SMIM12, OR2AT4, FCRLA, ISM1, PRSS12, CHDH, PMS1, AMELX, PLS1, RASSF2, TSPAN3,
PRR23A, GRAMD2A, PRDM2, NRAP, PAIP2B, BMP15, ZNF343, SBF2, MDFI, PPM1B, PTPRN, SLC30A4, RGL3, BPI, PPP1R26, OR4P4, PPM1M, BATF3, PITPNC1, FAM174B, DCC, OR51L1, ST3GAL3, FBXL20, PYROXD2,
HLA-DQA2, WFDC8, PEAR1, HACD1, EMID1, RASA2, MORN5, RGS8, GPR20, WNT9A, DMRT2, DUSP15, POTEM, ITGAX, UBXN2B, TUT7, REC114, OSGEPL1, SLC17A6, VPS8, GATM, CMTM3, NCOR1, CCDC149, KRTCAP3,
ATP2A3, FAM204A, PHC1, ZFP42, TAS2R31, KRTAP1-1, VWA3B, GOLM2, DUSP7, SGPL1, LARP4, IL25, ELAPOR1, TSNAXIP1, TSPO2, ACADVL, CNTNAP2, VCF2, MARCHF10, MYOZ2, CREG2, ZNF395, SYCE1, ATG101, MYL9,
GAREM1, LOXL4, OR4K15, HSF2, DYNC2I2, SKIL, KHDC3L, CPPED1, RER1, SNCAIP, RCVRN, PRKACG, MYL4, IRX6, OR4K14, NT5DC1, UNK, DPY19L4, OR10A7, CCNB1IP1, USP17L10, OR8U1, MAGEA8, SHMT1, AMBRA1,
KBTBD8, TOMM5, OR6C3, PRSS16, RBM5, GTSE1, GLT6D1, HS3ST4, SCN1B, FXR2, TRPM6, RTL8A, OAZ1, KCNRG, ACOT12, PLAA, CCPG1, PNPLA1, C1orf210, PLEKHN1, RGS9, CD163L1, PKIB, OR6C2, TRIM54,
FAM216B, CFAP206, GPRC5B, TIFA, IFNA17, DUSP14, ZNF688, KRTAP19-4, SMPD1, RNASET2, ZNF358, TRPM1, AK2, ST8SIA3, OR52K2, KCNK9, GABARAPL2, ZDHHC11, OR52B2, UBB, USHBP1, OR4C15, ANKS6, KCNH2, MICB,
BRINP3, RAB18, ATG16L2, CD300A, NR1H4, SCGB2A1, CCK, MKRN3, CBX1, ASTN1, TNFSF14, NLGN1, H3C2, SIN3B, CGRRF1, PCNP, LMNB1, TRIM17, ZNF224, OR4C13, C19orf84, SLC25A33, DIAPH2, APOH, TMEM273,
ATP6V1B1, ATXN7L3B, FTO, ZNF474, PI15, ORM2, AFM, CACNA2D3, SYT11, PLA2G2E, EPHB3, SESN1, STAC3, SLC12A2, FUT7, TRIR, LCNL1, PMP2, SPDEF, OR4A16, LIPE, ATP1B3, ZW10, CDHR4, VSTM2B,
FAM78B, CLSTN2, RPRD1A, MDH1B, RNF207, RBMS2, OR2T35, ALLC, ARMC10, NPB, WBP4, NOS1AP, GOLGA5, CD70, ITLN1, ACSM6, CNOT4, DTD1, ZFP36, PRKG2, ENPP3, HOXD10, EDN2, AGPAT1, VAT1L,
VSTM4, PRAG1, H2BC3, KCNH6, OR6C6, NCBP3, SYBU, ANXA9, IFT81, CEACAM1, TCAIM, HTR3A, NSRP1, NKX2-5, ECI1, NMNAT1, PRKCA, TAS1R2, SORD, P2RY1, CD276, ISL2, ELOVL3, ZBED6, HDC,
ODF2L, ZNF101, FKBP7, SHOC1, CEP15, TGFBRAP1, ITIH6, THRAP3, KLHDC8A, DMP1, CHN2, APPBP2, ADI1, HES2, DIDO1, SHISA4, CPA5, CNKSR2, TGIF2, APH1A, SAYSD1, SYCP2, SERPINI1, OR5T2, GPR101,
TMEM221, FRMPD4, JUNB, CEP162, RIT2, TMEM72, MYO1H, RPL41, TLR1, OR56B1, FADD, OR6B2, WIPF1, DNAAF1, EMC6, SERPING1, RHOB, ITGA2B, ATG10, COBLL1, DRC3, SUMO1, MIOX, OSBPL6, SMUG1,
MESP2, CRBN, ZNF569, GDF1, PDK1, NCALD, SLC5A2, DENND4B, ALG9, KEAP1, COL5A2, CBFB, PXK, DCD, KIR2DL4, EVL, HS3ST2, IFRD2, MCTS1, CENPP, TNNI1, NACA2, NHLRC4, ZNF438, PCDHGA8,
LOC391003, KCNE2, OR5AP2, KRT33A, ZC3H4, SRRD, ACCS, SPATA32, DCP2, IFNA21, ROBO4, SPINK6, PTPRJ, RAPGEF6, ELN, C1orf174, SELENOT, KCTD5, UBAP2L, CEPT1, SMIM10, ASIC2, CHTOP, POLR3D, OR1Q1,
ZKSCAN3, VPS53, SYCP2L, DNAJC19, IL32, PPP1R1A, KRT38, SLC35G5, ETFDH, ACTR3B, TBL1XR1, RPRML, YIPF5, DRC2, ZBTB44, AQP11, GDPD5

Gene list: L1236
cell line derived from haematopoietic_and_lymphoid_tissue (Cancer Cell Line Encyclopedia)
Link: https://depmap.org/portal/cell_line/ACH-000702
